cell surface receptor signaling pathway (GO:0007166)
Drosophila melanogaster, FlyEnrichr library GO Biological Process GeneRIF Predicted zscore

Set type: genes predicted for the term from their co-expression with genes already linked to it

Genes (24):
- Acn (Acinus)
- chm (chameau)
- Chro (Chromator)
- CtBP (C-terminal Binding Protein)
- DCP2 (Decapping protein 2)
- dlp (dally-like)
- ed (echinoid)
- Eph (Eph receptor tyrosine kinase)
- exd (extradenticle)
- fz (frizzled)
- Inx2 (Innexin 2)
- jing (jing)
- N (Notch)
- Nrx-IV (Neurexin IV)
- PlexB (Plexin B)
- pod1 (pod1 coronin)
- pon (partner of numb)
- Psi (P-element somatic inhibitor)
- pzg (putzig)
- rump (rumpelstiltskin)
- Tollo (tollo)
- trn (tartan)
- Utx (Utx histone demethylase)
- Wnt5 (Wnt oncogene analog 5)
